DDX53 (Homo sapiens): relations recorded in curated interaction databases

DDX53 interacts with CAPZB (BioGRID) [PMID 26344197]; DDX43 (IntAct/BioGRID) [PMID 28514442, 33961781]; EGFR (BioGRID) [PMID 28152297]; HDAC2 (BioGRID) [PMID 20534591]; PPM1B (BioGRID) [PMID 26344197].